Structure: P5.ppa
Species: Caenorhabditis elegans
Database: Alliance of Genome Resources curated wild-type expression
Description: post-embryonic cell of pedigree P5.ppa
Identifier: WBbt:0007256
Parent terms: is a post-embryonic cell

Genes expressed here (29):
- alx-1 (Apoptosis-linked gene 2-interacting protein X 1): (Nematoda Life Stage, in situ reporter) PMID:16236769
- cdf-1 (Cation diffusion facilitator family protein 1;Zinc transporter 1): (Nematoda Life Stage, in situ reporter) PMID:12015965
- ceh-20 (Homeobox protein ceh-20): (Nematoda Life Stage, in situ reporter) PMID:17084835
- cki-2 (Cyclin-dependent kinase inhibitor domain-containing protein): (Nematoda Life Stage, in situ reporter) PMID:19597327
- cwn-2 (Protein Wnt-2): (Nematoda Life Stage, in situ reporter) PMID:16930586
- dab-1 (PID domain-containing protein): (Nematoda Life Stage, in situ reporter) PMID:14630941
- daf-12 (Nuclear hormone receptor HR3;Nuclear hormone receptor family member daf-12): (Nematoda Life Stage, in situ reporter) PMID:10859169
- ddb-1 (DNA damage-binding protein 1): (Nematoda Life Stage, in situ reporter) PMID:17145765
- dep-1 (Receptor-type tyrosine-protein phosphatase dep-1): (Nematoda Life Stage, in situ reporter) PMID:15901674
- dre-1 (F-box domain-containing protein;F-box protein dre-1): (Nematoda Life Stage, in situ reporter) PMID:17336909
- ect-2 (Protein ECT2): (Nematoda Life Stage, in situ reporter) PMID:16170304
- egl-17 (uncharacterized protein): (Nematoda Life Stage, in situ reporter) PMID:9463355
- egl-18 (Putative transcription factor egl-18): (Nematoda Life Stage, in situ reporter) PMID:14975731; (Nematoda Life Stage, in situ reporter) PMID:12399309
- eor-1 (C2H2-type domain-containing protein;Zinc finger protein): (Nematoda Life Stage, in situ reporter) PMID:12130541
- eor-2 (EOR-2): (Nematoda Life Stage, in situ reporter) PMID:12130541
- eps-8 (SAM domain-containing protein;SH3 domain-containing protein): (Nematoda Life Stage, in situ reporter) PMID:16688213; (Nematoda Life Stage, immunohistochemistry) PMID:16688213
- let-765 (Protein strawberry notch homolog): (Nematoda Life Stage, in situ reporter) PMID:20230814
- lin-12 (lin-12/Notch intracellular domain): (Nematoda Life Stage, in situ reporter) PMID:8647389
- lin-17 (Frizzled-4): (Nematoda Life Stage, in situ reporter) PMID:8804313
- lin-25 (Protein lin-25): (Nematoda Life Stage, immunohistochemistry) PMID:9806929
- lin-36 (Protein lin-36): (Nematoda Life Stage, in situ reporter) PMID:10393123
- lst-5 (C2H2-type domain-containing protein): (Nematoda Life Stage, in situ reporter) PMID:28041904
- mir-84 (ncRNA): (Nematoda Life Stage, in situ reporter) PMID:15766527
- mom-2 (Protein mom-2): (Nematoda Life Stage, in situ reporter) PMID:16930586; (Nematoda Life Stage, in situ reporter) PMID:15369677
- plx-1 (Sema domain-containing protein): (Nematoda Life Stage, in situ reporter) PMID:11959816; (Nematoda Life Stage, in situ reporter) PMID:15936335
- sel-2 (Putative neurobeachin homolog): (Nematoda Life Stage, in situ reporter) PMID:17215302
- smp-1 (Sema domain-containing protein;Semaphorin-1A): (Nematoda Life Stage, in situ reporter) PMID:15936335
- sur-2 (Mediator of RNA polymerase II transcription subunit 23): (Nematoda Life Stage, in situ reporter) PMID:7557379
- vang-1 (Vang-like protein): (Nematoda Life Stage, in situ reporter) PMID:18724937
